Set: positive regulation of acrosome reaction (GO:2000344)
Species: Danio rerio
Database: FishEnrichr library GO Biological Process 2018
Set type: genes annotated to a Gene Ontology biological process

Genes (9):
- si:ch211-14a17
- si:ch211-67f13
- zp3 (zona pellucida glycoprotein 3)
- zp3a.1 (zona pellucida glycoprotein 3a, tandem duplicate 1)
- zp3b (zona pellucida glycoprotein 3b)
- zp3c (zona pellucida glycoprotein 3c)
- zp3d
- zp3e (zona pellucida glycoprotein 3e)
- zpcx (zona pellucida protein C)
